Organism: Homo sapiens
Source: ChEA3 tissue library, urinary
Content: genes co-expressed with the factor in samples of this tissue

Co-expressed genes (300):
MRPS25, RBSN, CAPN7, COL6A4P1, RPS3AP53, GNAT3, AC090954.5, CCDC174, AC073850.6, CD36, GOLGA2, AC002366.3, ELOA3BP, TEKTL1, NAA11, RPL5P23, GTF3AP1, RP11-132J14.3, TARBP1, ZNF440, COL22A1, ZNF812P, RALGAPA2, NSD2, ZNF121,
CTD-2566J3.2, ZNF561, PIGG, ZNF544, PCGF3, UVSSA, UBR5, USP17L7, NSD3, EIF2AK2, KRT75, ZNF799, THADA, RAD51B, SMG1, MAVS, ST3GAL1, IFI16, OR2N1P, ZNF559, SIDT1, FHAD1, ZNF558, OGT, SMG1P3,
RP11-496I2.7, ZNF266, ZNF507, PSMD10P1, OR11H13P, TAS2R39, KANSL1, WASF5P, SRRM5, ZNF207, ZNF460, XPO4, NAPB, POLR1A, RNF213, SLX4IP, FOXA1, TSEN2, RP11-473O4.1, ZNF551, NF1, ZFAT, RP11-124L9.1, BIRC6, DUXAP9,
PARP4, USP34, ZNF8-ERVK3-1, PGAP1, RALGAPB, SLC35E2A, SCGB2B3P, SMG1P1, CTD-2138O14.1, RP11-1023L17.2, RP11-122G18.9, ZNF587, ALMS1, RP11-575N15.1, CTD-2342N23.2, ZNF772, KRR1P1, PPARG, ZNF700, GPATCH2L, ZNF587B, TBX3, RP11-474L11.5, ZMYM2, ADAR,
FAM186B, NUFIP2, FMO7P, RNF11P2, LRRC37A2, LNX2, USF3, ZNF721, VHL, MGA, ZNF439, TET3, LRBA, RP11-11M20.2, GRHL2, NPIPB4, ZFYVE26, ZBTB37, ZNF224, ZNF8, ZNF442, ELK4, RP11-629O1.3, BRAF, VPS13B,
OR2J2, ZNF514, SETD5, ZNF443, OMG, APOL6, MARCHF6, FNTAP2, RICTOR, TAMM41, ZNF235, FBXO41, ZNF562, GK5, ZNF320, PSME4, S100PBP, RP11-114M5.1, TTC6, RP11-75A9.3, ZNF814, MLH3, DTX3L, GS1-124K5.2, BPTF,
IKBKB, RBM22P4, RP4-800G7.3, KMT2C, SPICE1, B3GALNT2, UBR4, IDUA, PHF20L1, GAPDHP76, ZNF284, ARFGEF1, RPL9P32, PAN3, ZNF776, REL, ZNF264, GSDMB, NHLRC2, RP11-317B17.4, ZNF621, AVL9, GEN1, STAT2, ARL17B,
WDR74, CFLAR, MYSM1, ADNP, SLC2A3P4, ATAD2B, POU2F1, ASXL2, WASH5P, SLFNL1, DDX18P5, RP11-351E7.2, ARFGEF3, SRP72P2, CHD6, ZNF846, NAA25, BCAS3, NRBF2P5, RPL32P3, CTD-2623H2.7, RBM12B, AP004289.1, TAF1D, RP11-22B10.3,
UBN2, ASH1L, CEP192, SPDYE16, HELZ, AC002543.2, ZNF433, ZNF417, HELZ2, ZNF17, ZNF543, RP11-22C11.1, SPDYE2, FAM194C, ZNF234, ATG2B, ZNF321P, ARL17A, ZNF451, CRIPTOP5, CEP68, MAK, ZNF37BP, ATR, FNTA,
ZNF549, SHMT1P1, MARK2P8, ZBTB40, JMJD7-PLA2G4B, SPG11, SLC26A1, POLR2J2, ZNF283, PTCD3, SARM1, ANAPC5, CPLANE1, SENP5, HEATR5B, RAB3D, PARP14, ZNF736, ZNF652, TANC2, RP1-168P16.3, VPS8, ANKRD30BL, CRLF3, SFT2D2,
LETM1, NDUFAF6, CH17-212P11.4, SMCHD1, AC002075.3, SYNRG, NKTR, MRTFB, MTR, CTC-421K24.1, RPL31P60, VCPIP1, DUTP2, SPDYE8, CEP350, B4GALNT2, BNIP3P42, BMP2KL, NTPCR, ZNF141, FMO8P, INPP4A, SAMD12, RP11-504G3.4, SPDYE10,
GDAP2, TET2, ZNF324, ZNF559-ZNF177, ZNF780B, MCM9, TYRO3P, KB-1562D12.2, AFG2A, PFN1P2, HERC2P9, PROX2, XRN1, PUM2, ZXDC, NUP58, AP004289.2, TRAPPC12, CCNT2, AGO1, USP31, ANGEL2, NCOA6, ACACA, SPDYE3

Transcription factor: NR2C2 (nuclear receptor subfamily 2 group C member 2)
